dihydrolipoamide dehydrogenase deficiency
Xenopus tropicalis, Alliance of Genome Resources disease annotations

A maple syrup urine disease characterized biochemically by a combined deficiency of the branched-chain alpha-keto acid dehydrogenase complex (BCKDC), pyruvate dehydrogenase complex (PDC), and alpha-ketoglutarate dehydrogenase complex (KGDC) and that has material basis in homozygous or compound heterozygous mutation in the DLD gene on chromosome 7q31.

Identifier: DOID:0061204
Synonyms: Congenital Infantile Lactic Acidosis due to LAD Deficiency; DLDD; DLD deficiency; DLD-RELATED DISORDER; E3 Deficiency; Lipoamide Dehydrogenase Deficiency, Lactic Acidosis due to
Parent terms: is a autosomal recessive disease; is a Congenital Infantile Lactic Acidosis; is a maple syrup urine disease
Evidence codes: IEA electronic annotation

Associated genes (1):
- dld (dihydrolipoamide dehydrogenase): implicated via orthology, IEA based on DLD (Hsa)
